Organism: Homo sapiens
Source: Harmonizome dataset PFOCR Pathway Figure Associations 2024
Set type: pathway
Association: protein-pathway associations extracted from figures in published literature
Measurement: association by literature curation

Genes (12):
- EIF4E (eukaryotic translation initiation factor 4E)
- GSK3B (glycogen synthase kinase 3 beta)
- LRP5 (LDL receptor related protein 5)
- MTOR (mechanistic target of rapamycin kinase)
- CTNNB1 (catenin beta 1)
- RHEB (Ras homolog, mTORC1 binding)
- TSC2 (TSC complex subunit 2)
- APC (APC regulator of Wnt signaling pathway)
- PDK1 (pyruvate dehydrogenase kinase 1)
- PTEN (phosphatase and tensin homolog)
- LRP6 (LDL receptor related protein 6)
- TSC1 (TSC complex subunit 1)

Gene list: PMC3241001__F1
Pharmacologic Induction of CD8+ T Cell Memory: Better Living Through Chemistry (Pathway Figure Optical Character Recognition, )
Study: PMC3241001
Link: https://pfocr.wikipathways.org/figures/PMC3241001__F1.html
